# opsin transport

Organism: Bos taurus
Source: Gene Ontology annotations
Aspect: biological process
Evidence codes: IEA electronic annotation

The directed movement of an opsin (a G protein-coupled receptor of photoreceptor cells) into, out of or within a cell, or between cells, or within a multicellular organism by means of some agent such as a transporter or pore.

Genes annotated directly (1):
- KIF3B (kinesin family member 3B): involved in, IEA

Identifier: GO:0036372
Parent terms: is a protein transport
